Organism: Homo sapiens
Source: MSigDB 2026.2.Hs, GO biological process

Members (15):
CYP46A1, AKR1C4, AKR1C1, DGKQ, ADM, DHRS9, AKR1C2, CYP17A1, SRD5A1, AKR1C3, SCP2, EGR1, FSHB, LHB, HSD3B1

Gene list: GOBP_PROGESTERONE_METABOLIC_PROCESS
progesterone metabolic process
Exact source: GO:0042448
